cellular modified amino acid metabolic process
Homo sapiens, miEAA, miRPathDB GO Biological process mature

microRNAs (2):
hsa-miR-668-3p, hsa-miR-433-5p
